Organism: Homo sapiens
Source: Harmonizome dataset DISEASES Curated Gene-Disease Association Evidence Scores
Set type: disease
Association: gene-disease associations by integrating evidence from manual literature curation
Measurement: association by literature curation

Genes (219):
ACSL4, ACTB, ACTG1, ADAT3, AFF2, AHDC1, AIFM1, ALDH18A1, ALDH3A2, ANK3, ANKRD11, AP1S1, AP1S2, ARHGEF6, ARID1A, ARID1B, ARL6, ARX, ASNS, ASPM, ATP6AP2, ATP8A2, ATR, ATRX, BBS1,
BBS10, BBS12, BBS2, BBS4, BBS5, BBS7, BBS9, BCAP31, BRAF, BRWD3, C12orf57, C2CD3, CA8, CACNG2, CAMTA1, CASK, CC2D1A, CCBE1, CDH15, CDK5RAP2, CDKL5, CEP135, CEP152, CEP290, CEP63,
CLIC2, CLN8, COG6, CPAP, CRADD, CRBN, CTCF, CTNNB1, CUL4B, DCHS1, DEAF1, DLG3, DNA2, DNMT3A, DOCK8, DYNC1H1, DYRK1A, EFTUD2, EHMT1, ELOVL4, EML1, EPB41L1, ERCC6, EYA1, FAT4,
FGFR1, FGFR2, FMR1, FOXG1, FOXP1, FTSJ1, GATAD2B, GDI1, GMPPA, GRIA3, GRIK2, GRIN1, GRIN2B, HCFC1, HDAC4, HDAC8, HERC2, HPD, HSD17B10, HUWE1, IGBP1, IL1RAPL1, INPP5E, IQSEC2, IRX5,
KCNE5, KCNJ10, KCNK9, KCNQ2, KDM5C, KDM6A, KIF1A, KIF7, KIRREL3, KNL1, KPTN, KRAS, L1CAM, LARP7, MAN1B1, MAOA, MAP2K1, MAP2K2, MAPK10, MBD5, MCPH1, MECP2, MED12, MED23, MEF2C,
MKKS, MKS1, NEXMIF, NIN, NIPBL, NSDHL, NSUN2, OPHN1, PACS1, PAK3, PAX1, PAX6, PCDH19, PGAP1, PGAP2, PGAP3, PHF6, PHF8, PIGL, PIGO, PIGV, PNKP, PQBP1, PRPS1, PRSS12,
PTDSS1, RAB39B, RAB3GAP2, RAB40AL, RAD21, RBBP8, RBM28, RPS6KA3, SATB2, SCN8A, SEPSECS, SHROOM4, SLC35A3, SLC6A8, SLC9A6, SMARCA2, SMARCA4, SMARCB1, SMARCE1, SMC1A, SMC3, SMS, SOBP, SOX11, SOX3,
SPTAN1, SRD5A3, SRPX2, ST3GAL3, ST3GAL5, STIL, STXBP1, SYNGAP1, SYP, TAF2, TAT, TBC1D24, TBCE, TCF4, TECR, THOC6, TMCO1, TMEM67, TRAPPC9, TRIM32, TSPAN7, TTC21B, TTC8, TUSC3, TXNDC12,
UBE2A, UBE3B, UPF3B, USP9X, VLDLR, VPS53, WASHC4, WDPCP, WDR62, WDR81, ZBTB16, ZBTB18, ZC4H2, ZDHHC15, ZDHHC9, ZEB2, ZNF335, ZNF711, ZNF81

Set: intellectual disability
A specific developmental disorder that involves significant limitations both in mental functioning and in adaptive behavior such as communicating, taking care of him or herself, and social skills. (Human Disease Ontology, DOID_1059)
